Disease: Congenital defect of skull and scalp
Species: Homo sapiens
Database: DisGeNET, curated associations
UMLS: C2931779
Class: Congenital Abnormality

Associated genes (6):
- NOTCH1 (notch receptor 1): score 0.31; CTD; 0 papers
- RBPJ (recombination signal binding protein for immunoglobulin kappa J region): score 0.30; CTD; 0 papers
- DLL4 (delta like canonical Notch ligand 4): score 0.30; CTD; 0 papers
- ARHGAP31 (Rho GTPase activating protein 31): score 0.30; CTD; 0 papers
- DOCK6 (dedicator of cytokinesis 6): score 0.30; CTD; 0 papers
- EOGT (EGF domain specific O-linked N-acetylglucosamine transferase): score 0.30; CTD; 0 papers
